hspa9
Homo sapiens, Harmonizome dataset GeneRIF Biological Term Annotations

heat shock 70kDa protein 9 (mortalin). This gene encodes a member of the heat shock protein 70 gene family. The encoded protein is primarily localized to the mitochondria but is also found in the endoplasmic reticulum, plasma membrane and cytoplasmic vesicles. This protein is a heat-shock cognate protein. This protein plays a role in cell proliferation, stress response and maintenance of the mitochondria. A pseudogene of this gene is found on chromosome 2.[provided by RefSeq, May 2010] (NCBI Entrez Gene Database, 3313)

Set type: biological term
Association: gene-biological term associations from literature-supported statements describing functions of genes
Measurement: association by literature curation

Genes (7):
- ARRB1 (arrestin beta 1)
- DNLZ (DNL-type zinc finger)
- HSPA8 (heat shock protein family A (Hsp70) member 8)
- HSPA9 (heat shock protein family A (Hsp70) member 9)
- MIR525 (microRNA 525)
- PDPN (podoplanin)
- TXN (thioredoxin)
